Organism: Dictyostelium discoideum
Source: Gene Ontology annotations
Aspect: biological process
Evidence codes: IDA direct assay; IMP mutant phenotype; TAS traceable author statement

Genes annotated directly (9):
- cpnA (copine A): involved in, IMP PMID:32351039
- Dd5P4 (RhoGAP domain-containing protein): acts upstream of or within, IMP PMID:31216233
- exoc4 (exocyst complex subunit 4): involved in, IDA PMID:22323285
- exoc6 (exocyst complex subunit 6): involved in, IDA PMID:22323285
- mgp1 (Cdc15/Fes/CIP4 domain-containing protein): acts upstream of or within, TAS PMID:18334553
- p2xA (P2X receptor): involved in, IMP (has input ATP) PMID:23221467
- rab8A (Rab GTPase): acts upstream of or within, IMP PMID:22323285
- sec1 (Sec1-like family protein): acts upstream of or within, IMP PMID:20807800
- vwkA (Alpha kinase family protein): acts upstream of or within, IMP PMID:19843280

Further genes annotated to more specific terms (2):
- DDB_G0274805 (SH3 domain-containing protein)
- phgA (RabGAP/TBC domain-containing protein)

GO term: contractile vacuole discharge
The regulated release of water from a contractile vacuole to the outside of a cell by fusion of the contractile vacuole membrane with the plasma membrane.
Identifier: GO:0070177
Parent terms: is a regulated exocytosis
Child terms with annotated genes: pore formation during contractile vacuole discharge (2)
